Organism: Caenorhabditis elegans
Source: Alliance of Genome Resources disease annotations
Evidence codes: IEA electronic annotation

Associated genes (1):
- micu-1 (Calcium uptake protein 1 homolog, mitochondrial): implicated via orthology, IEA based on MICU1 (Dme), MICU1 (Hsa)

Disease: myopathy with extrapyramidal signs
A myopathy characterized by early childhood onset of proximal muscle weakness, with development of progressive extrapyramidal motor signs in most patients, and learning disabilities that has material basis in compound heterozygous or homozygous mutation in the MICU1 gene on chromosome 10q22.1.
Identifier: DOID:0111335
Synonyms: MICU1-RELATED CONDITION; MICU1-RELATED DISORDERS; MPXPS; proximal myopathy with extrapyramidal signs
Parent terms: is a autosomal recessive disease; is a myopathy; is a Muscle Weakness
